regulation of multicellular organism growth
Caenorhabditis elegans, Gene Ontology annotations

Any process that modulates the frequency, rate or extent of growth of the body of an organism so that it reaches its usual body size.

Identifier: GO:0040014
Synonyms: regulation of body growth; regulation of body size
Parent terms: is a regulation of developmental growth; is a regulation of multicellular organismal process
Regulates: regulates multicellular organism growth
Child terms with annotated genes: negative regulation of multicellular organism growth (10); positive regulation of multicellular organism growth (46)
Aspect: biological process
Evidence codes: IGI genetic interaction; IMP mutant phenotype

Genes annotated directly (30):
- bec-1 (Beclin homolog): involved in, IGI with daf-2 PMID:17890369; IGI with lon-1 PMID:17890369
- bir-1 (Chromosomal passenger complex protein bir-1): involved in, IMP PMID:12682297
- daf-11 (Receptor-type guanylate cyclase daf-11;guanylate cyclase): involved in, IGI with che-2, gcy-12 PMID:26434723
- dpy-2 (Cuticle collagen dpy-2): involved in, IMP PMID:8241567
- dpy-30 (Dosage compensation protein dpy-30): involved in, IMP PMID:7588066
- drag-1 (Repulsive guidance molecule B homolog drag-1): involved in, IMP PMID:20534671
- eat-2 (Neuronal acetylcholine receptor subunit eat-2): involved in, IMP PMID:16884547
- eat-3 (Dynamin-like GTPase OPA1, mitochondrial): involved in, IGI with kin-29 PMID:18454199; IGI with lon-1 PMID:18454199; IGI with pha-2 PMID:18454199; IGI with sma-1 PMID:18454199; 4 more
- egl-4 (cGMP-dependent protein kinase;cGMP-dependent protein kinase egl-4): involved in, IGI with pde-2 PMID:26434723
- eif-2beta (Eukaryotic translation initiation factor 2 subunit 2): involved in, IMP PMID:18635357
- gcy-12 (Receptor-type guanylate cyclase gcy-12): involved in, IGI with che-2 PMID:26434723; IGI with pde-2 PMID:26434723; IGI with daf-11 PMID:26434723
- gro-1 (C2H2-type domain-containing protein): involved in, IMP PMID:11560893
- kin-29 (Serine/threonine-protein kinase kin-29): involved in, IMP PMID:12717735
- let-607 (CREB-H transcription factor homolog let-607): involved in, IMP PMID:18635357
- lin-59 (putative histone-lysine N-methyltransferase lin-59): involved in, IMP PMID:10511553
- mdt-15 (Mediator of RNA polymerase II transcription subunit 15): involved in, IMP PMID:16799563
- nst-1 (Guanine nucleotide-binding protein-like 3 homolog): involved in, IMP PMID:18635357
- obr-3 (PH domain-containing protein): involved in, IMP PMID:11473578
- odr-1 (guanylate cyclase): involved in, IGI with che-2 PMID:26434723
- pde-2 (putative 3',5'-cyclic phosphodiesterase pde-2): involved in, IGI with egl-4 PMID:26434723; IGI with gcy-12 PMID:26434723
- pha-2 (Homeobox protein HEX homolog pha-2): involved in, IGI with dbl-1 PMID:16884547; IGI with sma-1 PMID:16884547; IGI with tax-6 PMID:16884547; IMP PMID:16884547
- rad-8 (Reticulon-4-interacting protein 1, mitochondrial): involved in, IMP PMID:8350650
- sbp-1 (Processed sterol regulatory element binding protein sbp-1): involved in, IMP PMID:16799563; IMP PMID:19187779
- spd-1 (Protein regulator of cytokinesis 1): involved in, IMP PMID:9649522
- tfg-1 (Protein tfg-1): involved in, IMP PMID:18635357
- tin-10 (Mitochondrial import inner membrane translocase subunit Tim10): involved in, IMP PMID:15485840
- tin-9.1 (Mitochondrial import inner membrane translocase subunit Tim9): involved in, IMP PMID:15485840
- tin-9.2 (Mitochondrial import inner membrane translocase subunit Tim10B): involved in, IMP PMID:15485840
- unc-51 (Serine/threonine-protein kinase unc-51): involved in, IGI with daf-2 PMID:17890369; IGI with lon-1 PMID:17890369
- unc-64 (Syntaxin-1A homolog): involved in, IMP PMID:9442061

Further genes annotated to more specific terms (50):
adt-2 cnnm-1 cnnm-3 daf-16 daf-2 daf-4 dbl-1 dpy-1 dpy-11 dpy-18 dss-1 gld-3 hse-5 hst-2 let-653 lin-35 lon-1 lon-2 lon-3 lrp-1 nac-2 nhx-2 nsun-1 pept-1 phb-1
phb-2 raga-1 rig-6 sam-4 sma-1 sma-10 sma-2 sma-3 sma-4 sma-5 sma-6 sma-9 sop-2 sor-3 spc-1 swsn-1 tsp-21 umps-1 unc-10 unc-104 unc-26 unc-40 unc-44 unc-53 wdr-23
